Organism: Homo sapiens
Source: Harmonizome dataset GO Biological Process Annotations 2015
Set type: biological process

Genes (444):
ARHGEF10, GAPDH, TUBGCP6, TUBB8, TUBB2B, RAB6A, DEUP1, BICD2, KIF5B, TUBB3, KIF25, BLOC1S4, LMNA, EYA1, SMC1A, CLASP2, CILK1, CNTN2, TPGS1, BIRC3, DOCK7, DNAH11, HAUS8, KLC1, RAB1A,
KIF3C, DYNLL2, SPIRE1, KIF3A, DNAH1, IFT52, ESPL1, CCDC8, RGS14, AP3S1, PAFAH1B1, TTC21B, CDC42BPA, SOD1, MAP6, CUL7, VPS4B, TUBAL3, CNTNAP1, RHOT2, CEP126, DVL1, TTL, CAPN6, KIF6,
IFT70B, NPHP3, SSX2IP, PCNT, NEFM, TTLL1, CEP131, NDE1, VPS4A, KIFC3, AXIN1, MAP7D3, DAG1, DICER1, STMN4, KIF21B, RAN, DNAH6, CHD3, DYNC1LI2, KIF27, KIF15, SSNA1, ULK4, NEK8,
SPRY1, TPPP3, PTK2, APP, TUBB1, AP3B2, TACC3, CCSER2, MYH9, TTLL6, RASGRP1, NAIP, KATNB1, KNSTRN, RB1, KIF3B, MAP2, INSC, CCP110, SRGAP2, CGN, TUBB, IFT56, TUBGCP2, KLC2,
DYNC1I1, IFT81, MAP9, RHOT1, INTS13, KIF7, ACTR2, TUBGCP5, KIF2B, KIF2C, PSRC1, MAP7, CLN3, SPDL1, DISC1, TUBA4A, RFX3, SEH1L, SPEF2, KIF4A, TACC1, ARL3, TUBA3E, KIF1A, BUB3,
PEX14, DNAH7, HTT, SPICE1, RACGAP1, FBXO5, UCHL1, BICD1, APBA1, DLGAP5, OFD1, PLK4, NEK7, EML4, BBS12, BBS4, HDAC3, PLA2G3, KIF12, MARK4, SPRY2, FYCO1, TUBD1, NEFL, CKAP5,
CENPA, EML1, TTLL5, BLOC1S1, CIB1, SPIRE2, PLK2, TUBB4B, CEP57, WEE1, TTK, PCM1, UBE2B, PTPA, KIF9, KIF20A, UBB, CRIPT, CEP120, KLC3, SPG7, DNAH12, AP3B1, STARD9, NEFH,
NEK6, KIF5C, IFT74, CEP152, CLASP1, TPPP, MAP3K11, KIF16B, FIGNL1, KATNAL1, TUBA1B, CCDC39, CFAP221, UXT, ATXN7, CNP, PPP2R3C, CABYR, NAV1, KIF24, NUMA1, RAB11A, DNAH5, ACTR3, APC,
SRGAP2C, ARHGEF2, ZW10, ZPR1, MAPT, SGO1, DNAH10, PRKCZ, CCDC87, FGF10, TUBB2A, SS18, LZTS2, IFT172, KIF26B, TUBGCP4, BBS2, NDEL1, DPCD, ZNF207, MLH1, DYNLL1, CHEK2, MOS, KIFC2,
IFT46, RSPH4A, PARD3, TUBG1, DNAL4, CSNK1D, DYNC1I2, PEX1, KIF22, KIF21A, SUN2, RCC1, PEX13, HAUS1, KTN1, FMN2, MAP6D1, FER, CLIP1, ODAD2, DNAAF1, CEP135, MAP7D2, RPGR, XIAP,
BIRC2, KIF17, KIF11, NCOR1, TTLL3, KIF2A, LCA5, HAUS4, TUBA1C, CDK5RAP2, IFT57, PAX6, HIF1A, IFT20, DYNC2H1, GPSM2, NTMT1, KIF13B, TEX14, HAUS2, DNAH2, TUBB4A, MCIDAS, RHOA, CHD4,
TRDN, HAUS5, PRC1, DTNBP1, AUNIP, KIF1B, NEK2, CEP63, SPC25, DYNLT1, PLK1, ROPN1L, ATAD1, MAP1B, KIF20B, MYBL2, KATNAL2, DCTN2, CHP1, IFT54, AP3S2, KIF4B, STMN3, KIZ, DYNLRB2,
NLRC4, TUBA1A, KIF13A, DNAH3, SPAST, HAUS7, ASPM, STMN1, KIF19, AURKB, MGARP, UGT8, ARHGAP21, MAP1S, INO80, KIFC1, AP3M1, DCTN1, RP1, TNKS, CAMSAP2, IFT140, TRIM54, HOOK3, AP3M2,
DNAAF5, CAMSAP3, STMND1, RSPH1, E2F4, RNF19A, KIF1C, NUSAP1, BIRC5, STIL, MAP10, WDR19, TBCE, IFT122, DNAH8, VAMP4, CELSR2, DNAAF4, CEP43, CEP57L1, KIF5A, AP3D1, HAUS3, CEP72, TUBGCP3,
KATNA1, IFT43, GCC2, CEP20, MAP4, CNTROB, HYDIN, NDC80, SASS6, AURKA, RANBP10, PLK3, CENPE, DNHD1, KIFAP3, KIF18A, CETN2, TRPV4, BIRC7, TUBB6, DNAAF19, DYNLRB1, FIGN, FGF13, RSPH9,
FLNA, SPA17, SPAG5, CEP350, ATXN3, TUBG2, CPAP, STK36, MTCL1, SMC3, BLOC1S6, NIN, MAP2K1, OBSL1, DCTN6, NEURL1, KIF23, LYST, AK7, DNAH14, MID1, GABARAP, ODAD3, BLOC1S2, SNAPIN,
CCDC78, BLOC1S3, KNL1, BIRC8, GTSE1, JHY, KIF18B, CFAP46, DNAH9, IFT70A, NME5, CDK1, TACC2, DYNC1LI1, CHAMP1, MAP7D1, WDR35, DYNC1H1, NME7, BLOC1S5, IFT27, KIF14, CAV3, COPG1, HAUS6,
AURKC, HAP1, CDC42, DNAAF11, CCDC40, KIF26A, ACTR10, MAP1A, CFAP74, OPA1, RANBP9, CUL9, LRPPRC, IFT88, CRYAB, SLAIN2, SON, DCTN3, GAS2L3

Gene list: microtubule-based process
Any cellular process that depends upon or alters the microtubule cytoskeleton, that part of the cytoskeleton comprising microtubules and their associated proteins. (Gene Ontology, GO_0007017)
Link: http://amigo.geneontology.org/amigo/term/GO:0007017
